Organism: Homo sapiens
Source: miEAA, NPInter mature

microRNAs (4):
hsa-miR-19b-1-5p, hsa-miR-218-1-3p, hsa-miR-409-5p, hsa-miR-455-3p

microRNA set: FAM228B
